Organism: Homo sapiens
Source: Probes & Drugs

Targets (4):
- ALDH1A1 (aldehyde dehydrogenase 1 family member A1): biochemical pActivity 4.65
- AR (androgen receptor): biochemical pActivity 4.83
- LEF: biochemical pActivity 5.4
- TSHR (thyroid stimulating hormone receptor): biochemical pActivity 4.4

Compound: o,p'-DDT
